acheiropody
Danio rerio, Alliance of Genome Resources disease annotations

An osteochondrodysplasia characterized by a lack of formation of the distal extremities has material basis in mutation in the LMBR1 gene.

Identifier: DOID:0050603
Synonyms: acheiropodia; ACHP; Brazilian type acheiropody; Horn-Kolb syndrome
Parent terms: is a autosomal recessive disease; is a osteochondrodysplasia; is a Congenital Foot Deformities; is a Congenital Hand Deformities
Evidence codes: IEA electronic annotation

Associated genes (1):
- lmbr1 (limb development membrane protein 1): implicated via orthology, IEA based on LMBR1 (Hsa), Lmbr1 (Mmu)
